# decreased cell population proliferation in spinal cord

Organism: Xenopus laevis
Source: Xenbase phenotype annotations

A decreased occurrence of cell population proliferation in spinal cord.

Genes whose perturbation gives this phenotype (1):
- notch1.L (notch 1 receptor L homeolog): mRNA injection PMID:31899211

Identifier: XPO:0138177
